Set: A-443654 TTD 00001407
Species: Homo sapiens
Database: Enrichr library DSigDB
Set type: genes related to a drug: targets, kinase assay hits, perturbation signatures and literature links
Resource: http://tanlab.ucdenver.edu/DSigDB/DSigDBv1.0/

Genes (18):
- AKT1 (AKT serine/threonine kinase 1)
- AKT2 (AKT serine/threonine kinase 2)
- AKT3 (AKT serine/threonine kinase 3)
- ATXN2 (ataxin 2)
- CFTR (CF transmembrane conductance regulator)
- EPAS1 (endothelial PAS domain protein 1)
- GMNN (geminin DNA replication inhibitor)
- IDH1 (isocitrate dehydrogenase (NADP(+)) 1)
- IL1B (interleukin 1 beta)
- KDM4A (lysine demethylase 4A)
- MITF (melanocyte inducing transcription factor)
- NCOA1 (nuclear receptor coactivator 1)
- NCOA3 (nuclear receptor coactivator 3)
- NFE2L2 (NFE2 like bZIP transcription factor 2)
- NR5A2 (nuclear receptor subfamily 5 group A member 2)
- SMAD3 (SMAD family member 3)
- TDP1 (tyrosyl-DNA phosphodiesterase 1)
- TNFRSF10B (TNF receptor superfamily member 10b)
